PMC10607693__F5
Homo sapiens, Harmonizome dataset PFOCR Pathway Figure Associations 2024

Fatty acid biosynthesis and TAG assembly pathway reconstruction (Pathway Figure Optical Character Recognition, )

Study: PMC10607693
Link: https://pfocr.wikipathways.org/figures/PMC10607693__F5.html
Set type: pathway
Association: protein-pathway associations extracted from figures in published literature
Measurement: association by literature curation

Genes (8):
FAS, GPAT3, GPAT2, DGAT2, ACCS, DGAT1, GPAT4, OAS1
